Set: Mitochondrial Beta Oxidation WP5241
Species: Homo sapiens
Database: Enrichr library WikiPathway 2023 Human
Set type: genes taking part in a curated pathway
Resource: https://www.wikipathways.org/

Genes (9):
- ACAA2 (acetyl-CoA acyltransferase 2)
- ACADL (acyl-CoA dehydrogenase long chain)
- ACADSB (acyl-CoA dehydrogenase short/branched chain)
- ACSL3 (acyl-CoA synthetase long chain family member 3)
- DECR1 (2,4-dienoyl-CoA reductase 1)
- ECHS1 (enoyl-CoA hydratase, short chain 1)
- ECI1 (enoyl-CoA delta isomerase 1)
- EHHADH (enoyl-CoA hydratase and 3-hydroxyacyl CoA dehydrogenase)
- HSD17B10 (hydroxysteroid 17-beta dehydrogenase 10)
